# calcium activated phosphatidylserine scrambling

Organism: Mus musculus
Source: Gene Ontology annotations
Aspect: biological process
Evidence codes: IBA biological aspect of ancestor; IDA direct assay; IEA electronic annotation; ISO sequence orthology; ISS sequence or structural similarity

The movement of a population of phosphatidylserine molecules from one leaflet of the plasma membrane bilayer to the opposite leaflet as a result of a calcium stimulus.

Genes annotated directly (5):
- Ano4 (anoctamin 4): acts upstream of or within, IDA (occurs in fetal thymocyte) PMID:23532839
- Ano6 (anoctamin 6): acts upstream of or within, IDA (occurs in fetal thymocyte) PMID:23532839 | involved in, IBA
- Ano7 (anoctamin 7): acts upstream of or within, IDA (occurs in fetal thymocyte) PMID:23532839
- Ano9 (anoctamin 9): acts upstream of or within, IDA (occurs in fetal thymocyte) PMID:23532839 | involved in, IBA
- Plscr4 (phospholipid scramblase 4): involved in, ISS; IEA; ISO

Identifier: GO:0061589
Parent terms: is a calcium activated phospholipid scrambling
